# Oral Submucous Fibrosis

Organism: Homo sapiens
Source: Harmonizome dataset DisGeNET Gene-Disease Associations
Set type: disease
Association: gene-disease associations curated from genetic association studies
Measurement: genetic association by data aggregation from genome-wide association and other genetic association studies

Genes (95):
- NCOA7 (nuclear receptor coactivator 7)
- AR (androgen receptor)
- GPRC5A (G protein-coupled receptor class C group 5 member A)
- WIF1 (Wnt inhibitory factor 1)
- CYP3A5 (cytochrome P450 family 3 subfamily A member 5)
- PPIA (peptidylprolyl isomerase A)
- YAP1 (Yes1 associated transcriptional regulator)
- NFKBIA (NFKB inhibitor alpha)
- SLCO6A1 (solute carrier organic anion transporter family member 6A1)
- ANGPT1 (angiopoietin 1)
- PTMA (prothymosin alpha)
- FAS (Fas cell surface death receptor)
- CTLA4 (cytotoxic T-lymphocyte associated protein 4)
- S100B (S100 calcium binding protein B)
- PPIG (peptidylprolyl isomerase G)
- MMP3 (matrix metallopeptidase 3)
- CST3 (cystatin C)
- PTGS2 (prostaglandin-endoperoxide synthase 2)
- BMP7 (bone morphogenetic protein 7)
- ERBB2 (erb-b2 receptor tyrosine kinase 2)
- CD34 (CD34 molecule)
- SERPIND1 (serpin family D member 1)
- FGFR3 (fibroblast growth factor receptor 3)
- BIRC5 (baculoviral IAP repeat containing 5)
- ACTB (actin beta)
- COMP (cartilage oligomeric matrix protein)
- MMP1 (matrix metallopeptidase 1)
- PLG (plasminogen)
- CXCL9 (C-X-C motif chemokine ligand 9)
- MICA (MHC class I polypeptide-related sequence A)
- CXCL1 (C-X-C motif chemokine ligand 1)
- NOTCH4 (notch receptor 4)
- XRCC3 (X-ray repair cross complementing 3)
- BMP4 (bone morphogenetic protein 4)
- VIM (vimentin)
- TIMP1 (TIMP metallopeptidase inhibitor 1)
- COL1A2 (collagen type I alpha 2 chain)
- S100A4 (S100 calcium binding protein A4)
- SMN1 (survival of motor neuron 1, telomeric)
- NAT2 (N-acetyltransferase 2)
- LOX (lysyl oxidase)
- CXCL8 (C-X-C motif chemokine ligand 8)
- COL1A1 (collagen type I alpha 1 chain)
- GSTM1 (glutathione S-transferase mu 1)
- CYP1A1 (cytochrome P450 family 1 subfamily A member 1)
- PSMA1 (proteasome 20S subunit alpha 1)
- SMAD2 (SMAD family member 2)
- LUM (lumican)
- BSG (basigin (Ok blood group))
- MMP9 (matrix metallopeptidase 9)
- CCN2 (cellular communication network factor 2)
- ENO1 (enolase 1)
- MED15 (mediator complex subunit 15)
- S100A1 (S100 calcium binding protein A1)
- GSTT1 (glutathione S-transferase theta 1)
- GSTK1 (glutathione S-transferase kappa 1)
- EGR1 (early growth response 1)
- IFNG (interferon gamma)
- TGFB1 (transforming growth factor beta 1)
- SMN2 (survival of motor neuron 2, centromeric)
- KRT19 (keratin 19)
- CA9 (carbonic anhydrase 9)
- CCND1 (cyclin D1)
- CCL2 (C-C motif chemokine ligand 2)
- PABPN1 (poly(A) binding protein nuclear 1)
- TNF (tumor necrosis factor)
- CASP8 (caspase 8)
- MMP2 (matrix metallopeptidase 2)
- FGFR2 (fibroblast growth factor receptor 2)
- DKK3 (dickkopf Wnt signaling pathway inhibitor 3)
- TGM2 (transglutaminase 2)
- ZEB2 (zinc finger E-box binding homeobox 2)
- HLA-DRB1 (major histocompatibility complex, class II, DR beta 1)
- CYP2E1 (cytochrome P450 family 2 subfamily E member 1)
- BRD2 (bromodomain containing 2)
- EIF2AK3 (eukaryotic translation initiation factor 2 alpha kinase 3)
- FASLG (Fas ligand)
- ABO (ABO, alpha 1-3-N-acetylgalactosaminyltransferase and alpha 1-3-galactosyltransferase)
- IL6 (interleukin 6)
- SERPINE1 (serpin family E member 1)
- HMOX1 (heme oxygenase 1)
- HIF1A (hypoxia inducible factor 1 subunit alpha)
- TM7SF2 (transmembrane 7 superfamily member 2)
- MDM2 (MDM2 proto-oncogene)
- TP53 (tumor protein p53)
- EGF (epidermal growth factor)
- MT-CO2 (mitochondrially encoded cytochrome c oxidase II)
- FGF2 (fibroblast growth factor 2)
- CALR (calreticulin)
- TM4SF1 (transmembrane 4 L six family member 1)
- TPSD1 (tryptase delta 1)
- CTNNB1 (catenin beta 1)
- ZEB1 (zinc finger E-box binding homeobox 1)
- SFRP4 (secreted frizzled related protein 4)
- RARRES1 (retinoic acid receptor responder 1)

Link: https://www.disgenet.org/browser/0/1/0/C0029172
